# STAT5A (signal transducer and activator of transcription 5A)

Organism: Homo sapiens
Source: ChEA3, ReMap ChIP-seq library
Content: genes near the strongest ChIP-seq peaks of the factor, merged over experiments

Putative targets (1453):
SLAMF1, ASMTL-AS1, LINC00106, SLC25A6, H2AC7, H2BC7, H3C4, H4C5, H2BC8, H2AC8, PHF19, H4C4, MIR21, H4C9, H2AC11, H2BC11, H3C6, RNU6-450P, H2BC12, H2AC12, MIR3143, MT-TR, MT-ND4L, MT-ND3, MT-TG,
MT-ND4, MT-CO3, MT-TH, MT-TS2, MT-TL2, MT-ND5, MT-ATP6, MT-ATP8, MT-TK, MT-CO2, MT-TD, MT-TS1, GPR183, MT-CO1, MT-TY, MT-TC, RN7SL473P, MT-TN, MT-TA, MT-TW, MIR92A1, MIR19B1, MIR20A, MT-ND6, MT-TE,
MT-CYB, MIR19A, MT-ND2, MIR18A, MT-TM, MT-TQ, MT-TI, MIR17, H2AC14, H2BC14, RN7SL600P, MT-ND1, MT-TL1, H3C10, MT-TT, MIR4257, MT-TP, MT-RNR2, MT-TV, H2AC13, MIR17HG, H2BC13, H1-3, H4C11, MT-RNR1,
ADAMTSL4-AS1, MT-TF, ADAMTSL4, NEAT1, H4C12, TRAF1, H4C6, H2BC6, GPR15, MIR612, MCL1, BHLHE40-AS1, H2BC15, CBX3, BHLHE40, HNRNPA2B1, H2AC15, SNORD26, SNORD27, SNORD28, SNORD30, IRF4, SNORD25, SNORD22, SNHG1,
SLC3A2, ARHGEF1, UBC, CD79A, MIR5188, MIR6731, MYO1G, MIR6797, H4C7, CLDND1, H2BC5, H3C2, TXNIP, MALAT1, H4C2, H2AC4, H3C7, SCIMP, SNORA9, EEF1A1, H2BC9, H1-4, SNORD96A, CCR7, SNHG15,
B2M, H3C12, H2AC17, MIR4638, H2BC17, TRIM41, ISYNA1, PATL2, SNORD95, WDR74, RNU2-2, BTG2, BTG2-DT, YDJC, IGHA2, H4C13, MIR6855, IL21R-AS1, H3C11, CHI3L2, H4C1, H4C8, PTP4A2, ZFP36L1, CCDC116,
H1-5, MIR548AC, DENND2D, RNU7-26P, TRIM69, H2BC3, H3C1, H2BC10, SNORD12, H2AC16, GCSAM, H3C8, H3C3, SNORD12B, TNFAIP3, MIR3128, SNORA4, IGHA1, LINC00641, SNORA63, SNORA81, MIR1248, PTPN6, SNORD12C, RNU6-927P,
TRAJ34, TRAJ33, TRAJ35, RPS19, RACK1, TRAJ32, PIM2, ZNFX1, MIR200CHG, TRAJ36, H2AC6, SNORD2, H2BC4, ZFAS1, RNU7-1, MIR200C, TRAJ37, FNBP1, TRAJ38, MIR141, TRAJ39, TRAJ31, C12orf57, TRAJ40, HJV,
TRAJ41, EIF4A2, H1-1, TRAJ42, MIR223, TRAJ43, TRAJ30, SCARNA2, TRAJ44, TRAJ45, SDF2L1, TRAJ46, TRAJ47, TRAJ29, RNU2-62P, SNORA73A, SNORA73B, TRAJ48, TRAJ28, MIR4491, SNHG3, RCC1, TRAJ27, MYL6, SCARNA12,
TRAJ49, MIR4507, MIR4444-1, SNORD72, HNRNPA3, ITGB7, TRAJ26, TRAJ50, TRAJ25, KLF6, C20orf204, RAB8A, COX20, ARPC1B, MIR29B1, MIR29A, TRAJ24, HNRNPU, TRAJ23, H1-2, IRF2BP2, MIR4736, MYL6B, DEXI, RFTN1,
SLC35A2, RPL37, TRAJ22, IL21R, TRAJ52, PHB2, EMG1, LRRC41, UQCRH, HLA-DMB, TFDP1, LINC01353, LINC01585, MIR142, TRAJ21, HNRNPC, TRAJ20, TRIM7, MIR3142, MIR155, SNORA33, RNU6-487P, SNORD100, SOX18, TRAJ19,
CLEC16A, MIR146A, TCEA2, TRAJ18, TSPOAP1, RPLP0, PXN-AS1, HLA-DPB1, SNORD101, TRAJ17, SNORA62, TRAJ53, DDIT4-AS1, RPS12, SNORA6, MIR103A2, SSBP4, ELAPOR1, TRAJ16, TMEM167B, TRAJ54, CFAP276, H2AC20, MCEMP1, DDIT4,
H2BC21, IL40, MFSD11, CSAD, BOLA1, H2AC21, STX5, HSH2D, RNU6-752P, RPSA, RETN, ZNF627, TRAPPC5, CCDC97, ELOF1, ZNF740, CCM2, MIR3142HG, HLA-DPA1, MIR636, PMAIP1, TRAJ14, SUPT4H1, MIR4751, SRSF2,
TRAJ13, RN7SL288P, PPP1R15A, TRAJ12, MIR4530, MIR301B, MDM4, NUP62, ACTG1, PIEZO2, IL4I1, TSPOAP1-AS1, MIR567, TRAJ11, MIR130B, ZFP36, SNORD17, ATF5, PPP6R1, NFE2, RN7SL32P, COPZ1, PLEKHG2, TRAJ10, GCN1,
TRAJ56, METTL23, JMJD6, HNRNPF, CD58, RNU4-51P, MIR6881, NFKBIA, CD68, CARD6, SFPQ, TRAJ9, TRAJ57, MIR6803, SYNGR2, SNORA67, CIITA, CFLAR, SNORD10, ATG16L1, TMSB4X, SNORA48, HNRNPA1, PLEKHA4, RHOH,
CBX5, FBXL18, MIR3190, MICOS13, BUD31, CEP95, PGAM2, FSCN2, TRAJ7, MPDU1, PDAP1, HIC1, HSD11B1L, BRD2, MIR5047, TRAJ58, FCER2, FUS, HTT, MIR3064, HTT-AS, EIF4A1, P2RY11, HLA-DMA, LIME1,
ANKRD33B-AS1, MIR4659A, RNU7-45P, DDX5, TUBB, MYL12A, ACP5, LINC00656, CD74, EGOT, MRPS18B, MIR6838, ASMTL, IER2, STX10, PHOSPHO1, SNORD105B, RNU6-560P, ESYT1, RNU6-1105P, TRAJ6, ZC3H10, C6orf47, CSNK2B, TRIM52,
IRF8, MIR6802, GPR18, TMC6, TRIM52-AS1, POLG2, GPANK1, TRAJ59, MIR4462, PPP1R10, SNORD105, ARFRP1, TRAJ5, GPR107, C6orf47-AS1, RNU6-638P, ZGPAT, DDAH2, MDC1, PPAN, PPAN-P2RY11, RPL37A, TMC8, HMGN4, HLA-DRB1,
BBC3, MGME1, F11R, OR2B2, SNX5, TMEM131L, TRAJ4, MIR4298, FTL, MTHFD2, EIF1, RPL41, LY6G5B, TRAJ61, SNORD14E, H1-6, SNORD14D, TRAJ3, SNORD14C, SOX15, TNIP1, CCR9, CTSZ, CD40, DENND4A,
MIR1207, TRMT2A, TRAJ2, ANGPTL6, SNORD3J, CLTC, LINC01094, CASS4, HSPA8, LMNB1-DT, TRAJ1, RANBP1, LMNB1, PYCARD-AS1, TRA2B, SLC2A4RG, BORCS6, BAG6, SNORA77B, RNU6-1150P, MIR6816, CD70, MIR155HG, MIR6774, APOM,
LAPTM5, EIF3G, ADGRE5, LAT2, ZSWIM8-AS1, MIR3175, CD48, HLA-DQA1, TRAC, MIR212, MUS81, CCNL1, H4C3, AP3M2, TRAF4, MIR4645, SNORA28, PIK3R6, LINC01962, MIR132, SNORD35A, TMEM107, SNORD118, FLOT1, MIR4738,
SNORD65, SNORD34, HLA-DQB1-AS1, IER3-AS1, UNK, RAB11FIP1, SNORD49A, TPM4, SNORD33, TNFRSF8, SNORD49B, ZC3HAV1, PYCARD, TCF3, C11orf24, LINC01011, NQO2, TMEM91, SNHG29, RFC4, MPEG1, SNORD32A, CFL1, RPS11, POLM,
SNORA70, CFP, HMGN2, LSP1, RPL23, CHD2, H3-3B, MIR6124, RN7SL827P, MIR3614, STXBP2, LASP1, EIF5, MIR4505, LY6G6C, ZDHHC8, MYL12B, IER3, SNORD35B, CLIC1, RN7SL42P, RAP1GAP, TNFSF9, SNORA21, MSH5,
RNU6-777P, STON2, MSH5-SAPCD1, MIR4647, RN7SL649P, SAP25, ZBTB38, ARPC5L, LINC01855, RPL35, MIR6804, LINC01700, SLC18B1, TIMM17B, RPL13A, SNORA50C, SNORA21B, SERPINB1, RPL36, TNFRSF6B, MACC1, SNORD104, B3GALT4, SNHG25, MIR3945,
WDR18, OTUD5, MAT2A, LINC02446, PQBP1, ACTB, TBC1D7, MIR6883, MPIG6B, VAMP2, NUCKS1, MIR150, TULP2, MRPL40, LINC01287, LONP1, SLC35B2, PER1, MED29, SENP3-EIF4A1, CATSPERD, PLEK, PRKAA1, HSP90AB1, PAF1,
MIR3945HG, SNAPC5, TMEM86B, TGFB1, HEXIM1, VPS52, AURKB, RPS18, RNU6-722P, RNU6-1223P, LINC02332, SNORD88B, NAPSA, SNORA25, SNORD88A, AGFG2, MIR4512, MIR7846, ANKLE2, TNFRSF1B, ESYT2, GNGT2, SNORA32, IER5, NUCB1,
SCARB1, SNORD18C, HBS1L, UBALD2, ZNF335, BAX, LY6G6D, CNN1, ENO3, DENND3, SNORD6, SRSF1, DMRTC2, ABI3, VSIG4, RN7SL28P, SNORD18B, MIR7847, LYPD4, SLAMF7, LRRC25, RNU6-710P, TLCD1, LY6G6E, ACTR3,
SNORD16, SNORA1, SENP3, SNORA10, TAF13, SNORD18A, ARID1A, DUSP22, RNU6-390P, PFN1, SNORD88C, SNORA8, IFITM10, SNORA64, TRDV3, SERPINB6, MIR6729, SNORD15B, ZNF34, SNORA31, NACC1, PCIF1, AVPR2, ZNF691, GALK1,
PCP2, SRGN, MIIP, NDST2, ZBTB7A, SNORD5, TRMT1, ABHD16A, LY6G6F, P2RY8, NDUFB10, RNU1-108P, ZSWIM8, ZWILCH, CXXC5-AS1, MIR4646, DUSP10, NOP14-AS1, SNORD15A, SNORA18, VEZF1, AKAP17A, MIR548H2, SLC75A1, MIR6837,
TMEM243, SNORA24, MIR1304, RPS2, ATAT1, LINC00690, SNHG9, TSTD1, CFLAR-AS1, RPS3, C19orf48P, SNHG8, TPT1-AS1, AFF1, SNORA78, TPT1, NEK8, LY6G5C, CCNL2, SNF8, MIR589, TRIP13, VIM, NOC2L, TUBB3,
LINC02541, ZNF580, MOB1A, BRD9, HNRNPH1, FTH1, ATN1, SNORA40, STK17B, RNU1-58P, SNORA44, ZNF581, LINC01004, MIR6850, CNPY3, RPL10, RPL3L, SNORA61, ADAM19, LINC01348, BTG1, MIR4487, RPL8, MC1R, TUBB1,
RPL15, SNORD99, MAP1LC3B2, MIR6848, SNHG12, MXRA7, ZNF594, SNAPIN, HLA-DRA, RN7SL395P, MIR6125, USP15, EFEMP2, CD53, LINC00880, KMT2E, LINC01619, REC8, CTSH, RGS16, SYN1, RNU2-60P, TRPV2, HEXIM2, RNF151,
VIM-AS1, RFC2, SCYL1, ZNF784, TEKTIP1, KMT2E-AS1, RNU6-497P, RNH1, ERP44, KLHL17, LMO2, INVS, TNFSF13, SRSF3, RNU6-97P, FOXO3, SIMALR, SPI1, DHH, ACP4, SCARNA9, PPIL2, AICDA, AP3D1, LINC01132,
MIR6766, MIR4420, GGCX, VAMP8, CXXC5, RN7SL353P, DOT1L, CTSB, NXPE4, UBE2Z, DUSP1, MIR3925, RPS24, LINC01841, FXYD4, MIR3188, RNU7-11P, BCL2A1, DUSP5, SHBG, JUND, UVSSA, FCGRT, NFKBID, SMIM14,
HERPUD1, IFT56, HCST, RNU2-52P, SIGLEC11, RN7SL657P, SLC39A13, RNU1-52P, SNORD69, CXCL8, SLC25A11, RNU6-563P, LY86, MIR590, MRC2, GYS1, TAGLN2, LINC01191, KLF9, PIK3C2B, MIR6873, SNORD4B, CHCHD1, MIR7-1, RUVBL2,
BIRC2, ATP6V0A1, RNF167, LINC01063, WDR38, MIR6892, RNU6-950P, SCARNA16, SYTL3, AMN1, MIR6516, ZNF517, MRPL39, CYTH1, PDE4A, HLA-DQB1, FXR2, SNORD42A, SAMD11, SPN, TNFRSF13B, TOP1, SMAD3, TMEM277P, SH2B3,
RNU6-2, RNVU1-34, RNU4-82P, SNORD19B, IMPDH2, LINC00184, TMEM259, TPCN1, DRC10, LINC01686, IRF1, RNU6-230P, MRPL20, CHIT1, USF1, BKGD, TAL1, SKP1, IRF9, MIR4513, MDC1-AS1, DGAT1, DALRD3, CCDC106, CFAP410,
HES7, RNU1-42P, SNORD19, ICAM4, SHFL, SNHG20, SEC14L1, RN7SL1, IL2RA, TUBB4B, POLG, MIR1227, DYNLT1, MIR16-1, MIR15A, BIRC3, ZNF395, HFE, RN7SL75P, PFDN6, SNORD4A, AGBL5-AS1, RN7SL709P, ZNF3, ZYX,
DDX39A, CIMIP2A, FRMD8, MIR191, WDR46, C1S, ARID5A, PLA2G2C, NDUFAF3, MLXIP, PET100, QNG1, LINC00158, SELPLG, CEP68, MAP3K8, RNA5SP127, PKM, UBXN10, SNORD50B, MIR425, LYL1, MSC, NFKBIE, RN7SL174P,
CDC37, SMIM3, JUNB, YJU2, SERPINE1, RNA5SP146, RHOBTB3, UQCR11, GRIN3B, XAB2, LMBR1L, ICAM1, SNHG17, MIR6789, LINC00513, POLR3A, MIR6834, HEXB, AURKAIP1, RPS16, CLECL1, LUZP6, IL1R1, SNORA71D, COPS6,
RNVU1-6, SLC2A1-DT, DIAPH1, IQCN, SLC2A1, PBRM1, SNHG5, ID3, SF3A2, SLC25A38, SYCE2, RN7SL402P, SUPT5H, POLD1, ADARB1, USP6NL, RNA5SP383, LINC01012, PHTF2, ABCA7, TMEM248, IL10, MAPKAPK2, RMI2, SNORA68,
MELTF-AS1, ENC1, ALPK1, GPR55, LINC01719, SNORA71C, TRIM55, ICAM5, CNN2, ID1, CREB3L2, HSPA5, ELK1, TMEM60, GPCPD1, ALOXE3, HCG11, NRROS, MIR5695, TIFA, PIGX, TBL3, TYROBP, CD47, PLEKHJ1,
GDF15, ZBTB17, SLC12A6, USP3, SNORA71A, CD80, LRR1, FOSB, AKR1D1, SUV39H1, RNA5SP478, CSK, PDXK, MIR3193, CLEC2D, STPG3, RPS29, DLGAP1-AS2, RBM47, CCDC9, CTSD, AGBL5-IT1, AGBL5, DYNC2I1, CSTF1,
LINC02453, AURKA, TRDMT1, NSUN4, ITGB2-AS1, RCSD1, SNORA71B, CLEC17A, ACSL1, SPMAP1, MIR3189, CDT1, RNU4-90P, TRPM2, RN7SL337P, TICAM1, RNU7-169P, CARHSP1, MIR6782, TXN2, PA2G4, LTA, MIR25, TLR10, MIR1181,
EBI3, RNU5F-1, RNU6ATAC27P, HNRNPLL, RN7SL444P, LRRC45, POLR3GL, PCBP2, ORAI2, MIR93, TNF, TAFAZZIN, CHTOP, UBTF, IPO4, RPL18A, MIR106B, TRIM72, RN7SL842P, ANKRD34A, RN7SL126P, STX2, RN7SL363P, OR5K2, SPCS1,
MFSD6L, DBNL, MIR23A, GRK2, CSTB, SECTM1, CTSW, ZDHHC11, NCOA3, MIR27A, SNORD42B, DCXR, FCHSD2, CENPX, MIR24-2, PRAP1, FAM89A, TK1, STPG3-AS1, ITGB2, MIR6088, RHOG, RHBDD2, LINC02324, AFMID,
IFNAR2, PTK2, SLC1A5, ANXA2R, SETD5, OVCA2, LINC01762, FECH, SMARCC2, SACK1F, MIR5684, DMXL2, GLT8D1, POLR2L, NFE2L3, MSH4, TSPAN4, MIR6776, DNASE1L1, SOCS2, IL6R, HSPBP1, TMEM18, PNPLA2, SOCS2-AS1,
NBEAL2, KBTBD8, RNU6-415P, IL6R-AS1, RNU2-6P, CRACR2B, CD151, FPR3, JAML, SLC5A5, PIAS4, RN7SL416P, LINC00324, HIBCH, SEMA7A, RPL29, ARID3B, CHASERR, TUBA1B, DAZAP1, RGS1, FBXO24, NELFB, RAC3, LINC02363,
RAB42, PRDX2, RNA5SP379, GNL3, INPP1, KCNRG, TRDC, SHISA8, THUMPD3-AS1, RPS14, MIR378I, SNORD45B, ADGRG5, PLCD3, IMMT, MRPL35, DLEU2, IGF2R, EMD, SNORD45A, SOCS1, ANKRD13D, PDCD4-AS1, VTRNA1-1, TMEM214,
TMEM212, PDCD4, RPL23A, SNORD45C, MIR4779, NR1D2, TMSB10, SLC25A45, ATF7IP, ITPRIP, MAN2A2, USP48, ILF2, MXRA8, RNU6-952P, GAMT, SLC43A3, TRABD2A, VPS9D1, MADD, BEST1, PLEKHN1, ACBD4, CCDC12, GPS1,
PRKCD, TARDBP, VPS26A, RABGGTB, FHL3, UTP11, RNASEL, LINC01547, CITED4, FURIN, TMPO, SLX9, SNHG11, ARHGAP45, ZNF296, GEMIN7, FAM174B, NFS1, RALGDS, MARK4, SDE2, F2R, SNORD83B, SIGLEC6, S100A13,
SCG3, S100A10, MEF2C-AS1, KLHDC4, ZNF276, ROMO1, SLC35B1, TMPO-AS1, MYBPC3, ERP29, RNU6-387P, TMEM116, PDE1B, NELFCD, MSRB1, LINC00528, TMEM151B, PIEZO1, RNU6-118P, MLLT6, MIR4726, LINC01732, MIR4721, RNU6-204P, HNRNPK,
WAS, CD83, ENO1-AS1, ABCB8, RFNG, PRR13, ENO1, TFRC, RMI1, NKIRAS1, AGPAT5, SCRT1, FPR1, TUFM, MCPH1-AS1, RNU6-384P, RN7SL211P, NOP10, RNU5D-1, BRSK1, SH2B1, CHCT1, NUTM1, GAS5-AS1, MIR619,
MIR6832, RNU6-797P, PHLDA1, RNU6-502P, SNORD83A, NANOS3, TXNDC2, RN7SL608P, TNNI2, GALM, RAB34, BID, LINC01556, FES, RN7SL471P, SNORA71E, RPL38, ZNF687, HNRNPAB, GPS2, RAB29, P4HB, OST4, MIR6738, CPOX,
SPAG7, H4C15, COL6A5, PTCRA, TEX19, FPGS, SNORA52, PIP4K2A, NDUFS7, STX3, MIR4734, RNA5SP158, SLC2A6, TVP23A, FLT3LG, PNRC2, MAPKAPK3, REL, AMH, CISH, MASP2, LINC02240, RNASEH2A, STK17A, SAMD14,
REL-DT, MIR4668, LRCH4, LINC01215, ZMAT2, GALR2, MIR6808, LINC02397, MSC-AS1, CRK, HM13-AS1, SNX32, MIR4687, ERCC1, UCP2, VRK1, NUMBL, SYK, STIM1, GPR132, SNORA60, SIDT2, HES1, RNY4P36, FARSA-AS1,
APRT, FUOM, CLCN3, NEK1, PTPRC, SAT2, CCR1, VTRNA1-2, GPX1, DUS1L, RNU6-304P, BACH1, E2F2, ATG9B, SNORD61, MIR6779, CCL24, RNU4-25P, CALCOCO2, CFAP45, MIR1260B, ZBTB37, PYDC1, GPX3, ERN1,
MIR4259, STRN4, RXFP4, MIR4321, PIK3R5, MIR548C, RPS6KB2-AS1, KPNB1, VASP, GARIN4, PCBP2-OT1, GRINA, CMPK2, TNFRSF13C, RBMX, RFX1, MIR4680, MIR6728, CHST12, RPS23, FGR, SIAH2-AS1, NEMP1, FKRP, LINC02245,
SH3BP5-AS1, EHD1, SNORD43
